Chromosome Inversion
Homo sapiens, Harmonizome dataset HuGE Navigator Gene-Phenotype Associations

Set type: phenotype
Association: gene-phenotype associations by automated GWAS curation
Measurement: genetic association by text-mining

Genes (13):
- CRHR1 (corticotropin releasing hormone receptor 1)
- F8 (coagulation factor VIII)
- FLT3 (fms related receptor tyrosine kinase 3)
- GSK3B (glycogen synthase kinase 3 beta)
- JAK2 (Janus kinase 2)
- KIT (KIT proto-oncogene, receptor tyrosine kinase)
- KRAS (KRas proto-oncogene, GTPase)
- MAPT (microtubule associated protein tau)
- NRAS (NRAS proto-oncogene, GTPase)
- RAD51 (RAD51 recombinase)
- SNCA (synuclein alpha)
- UNC13D (unc-13 homolog D)
- XRCC3 (X-ray repair cross complementing 3)
